Organism: Homo sapiens
Source: miEAA, HMDD precursor

microRNAs (89):
hsa-mir-6867, hsa-mir-449b, hsa-mir-21, hsa-mir-126, hsa-let-7f-2, hsa-mir-10a, hsa-mir-150, hsa-mir-375, hsa-mir-141, hsa-mir-429, hsa-let-7e, hsa-mir-3714, hsa-mir-203a, hsa-mir-202, hsa-mir-199a-1, hsa-mir-148a, hsa-mir-17, hsa-mir-1-1, hsa-mir-365a, hsa-mir-520g, hsa-let-7a-3, hsa-mir-142, hsa-mir-196b, hsa-mir-520f, hsa-let-7i,
hsa-mir-20a, hsa-mir-31, hsa-mir-199a-2, hsa-mir-200b, hsa-mir-195, hsa-mir-135b, hsa-let-7f-1, hsa-mir-200a, hsa-mir-503, hsa-mir-27b, hsa-mir-183, hsa-let-7a-1, hsa-mir-424, hsa-mir-221, hsa-mir-10b, hsa-mir-23b, hsa-mir-23a, hsa-mir-135a-1, hsa-mir-485, hsa-mir-15b, hsa-mir-100, hsa-mir-29c, hsa-mir-194-1, hsa-mir-365b, hsa-mir-873,
hsa-mir-33b, hsa-mir-504, hsa-mir-34c, hsa-mir-99a, hsa-mir-210, hsa-mir-200c, hsa-let-7f-5p, hsa-mir-125b-2, hsa-mir-223, hsa-let-7d, hsa-mir-22, hsa-mir-222, hsa-mir-451a, hsa-mir-1-2, hsa-mir-556, hsa-mir-191, hsa-mir-509-3, hsa-mir-193a, hsa-mir-125a, hsa-mir-520a, hsa-let-7a-2, hsa-mir-520b, hsa-mir-135a-2, hsa-mir-125b-1, hsa-mir-143,
hsa-mir-708, hsa-mir-145, hsa-mir-99b, hsa-let-7g, hsa-mir-15a, hsa-mir-520d, hsa-let-7b, hsa-mir-194-2, hsa-mir-214, hsa-let-7c, hsa-mir-520e, hsa-mir-520h, hsa-mir-520c, hsa-mir-574

microRNA set: Endometriosis
